Organism: Homo sapiens
Source: Harmonizome dataset GeneSigDB Published Gene Signatures
Set type: PubMedID
Association: gene-PubMedID associations by PubMedID of publication reporting gene signature
Measurement: association by data aggregation

Genes (72):
- ACTB (actin beta)
- AHCY (adenosylhomocysteinase)
- AMFR (autocrine motility factor receptor)
- ANGPT2 (angiopoietin 2)
- CBS (cystathionine beta-synthase)
- CD34 (CD34 molecule)
- CDH1 (cadherin 1)
- CTNNA1 (catenin alpha 1)
- CTNNB1 (catenin beta 1)
- CTSB (cathepsin B)
- CTSL (cathepsin L)
- DNMT1 (DNA methyltransferase 1)
- DNMT3A (DNA methyltransferase 3 alpha)
- EFCAB13 (EF-hand calcium binding domain 13)
- EGFR (epidermal growth factor receptor)
- ETS1 (ETS proto-oncogene 1, transcription factor)
- FGF2 (fibroblast growth factor 2)
- FLT1 (fms related receptor tyrosine kinase 1)
- FLT4 (fms related receptor tyrosine kinase 4)
- FOS (Fos proto-oncogene, AP-1 transcription factor subunit)
- HDAC1 (histone deacetylase 1)
- HDAC2 (histone deacetylase 2)
- HDAC3 (histone deacetylase 3)
- HDAC4 (histone deacetylase 4)
- HDAC5 (histone deacetylase 5)
- HDAC6 (histone deacetylase 6)
- ITGA2 (integrin subunit alpha 2)
- ITGA3 (integrin subunit alpha 3)
- ITGA4 (integrin subunit alpha 4)
- ITGA5 (integrin subunit alpha 5)
- ITGA6 (integrin subunit alpha 6)
- ITGAV (integrin subunit alpha V)
- ITGB1 (integrin subunit beta 1)
- ITGB5 (integrin subunit beta 5)
- KDR (kinase insert domain receptor)
- MAT1A (methionine adenosyltransferase 1A)
- MAT2A (methionine adenosyltransferase 2A)
- MAT2B (methionine adenosyltransferase 2 non-catalytic beta subunit)
- MBD2 (methyl-CpG binding domain protein 2)
- MBD3 (methyl-CpG binding domain protein 3)
- MBD4 (methyl-CpG binding domain 4, DNA glycosylase)
- MECP2 (methyl-CpG binding protein 2)
- MET (MET proto-oncogene, receptor tyrosine kinase)
- MMP1 (matrix metallopeptidase 1)
- MMP14 (matrix metallopeptidase 14)
- MMP16 (matrix metallopeptidase 16)
- MMP2 (matrix metallopeptidase 2)
- MMP3 (matrix metallopeptidase 3)
- MMP7 (matrix metallopeptidase 7)
- MMP9 (matrix metallopeptidase 9)
- MTHFR (methylenetetrahydrofolate reductase)
- MTR (5-methyltetrahydrofolate-homocysteine methyltransferase)
- MYC (MYC proto-oncogene, bHLH transcription factor)
- NME1 (NME/NM23 nucleoside diphosphate kinase 1)
- NME2 (NME/NM23 nucleoside diphosphate kinase 2)
- PECAM1 (platelet and endothelial cell adhesion molecule 1)
- PLAU (plasminogen activator, urokinase)
- PLAUR (plasminogen activator, urokinase receptor)
- RELA (RELA proto-oncogene, NF-kB subunit)
- SERPINB2 (serpin family B member 2)
- SERPINE1 (serpin family E member 1)
- TEK (TEK receptor tyrosine kinase)
- TFRC (transferrin receptor)
- TGFA (transforming growth factor alpha)
- TGFB1 (transforming growth factor beta 1)
- TGFB2 (transforming growth factor beta 2)
- TGFB3 (transforming growth factor beta 3)
- TGFBR3 (transforming growth factor beta receptor 3)
- THBS1 (thrombospondin 1)
- TIE1 (tyrosine kinase with immunoglobulin like and EGF like domains 1)
- VEGFA (vascular endothelial growth factor A)
- VEGFC (vascular endothelial growth factor C)

Gene set: 16699793-Table2
Study: PMID:16699793
Link: http://genesigdb.org/genesigdb/signaturedetail.jsp?signatureId=16699793-Table2
